# NADP metabolic process

Organism: Homo sapiens
Source: Harmonizome dataset GO Biological Process Annotations 2023
Set type: biological process
Association: gene-biological process associations from curated gene annotations
Measurement: association by literature curation

The chemical reactions and pathways involving nicotinamide-adenine dinucleotide phosphate, a coenzyme involved in many redox and biosynthetic reactions; metabolism may be of either the oxidized form, NADP, or the reduced form, NADPH. (Gene Ontology, GO_0006739)

Genes (20):
ALDH1L1, ALDH1L2, FMO1, FMO2, FMO5, G6PD, IDH1, IDH2, KCNAB2, KRT17, MDH1, ME1, NADK, NNT, NOCT, NOX1, NUDT12, NUDT13, NUDT17, TP53I3

Link: http://amigo.geneontology.org/amigo/term/GO_0006739
